Organism: Canis lupus familiaris
Source: Gene Ontology annotations
Aspect: biological process
Evidence codes: IEA electronic annotation

Genes annotated directly (1):
- NOTCH1 (notch receptor 1): involved in, IEA

GO term: cell migration involved in endocardial cushion formation
The orderly movement of a cell from one site to another that will contribute to the formation of an endocardial cushion. The endocardial cushion is a specialized region of mesenchymal cells that will give rise to the heart septa and valves.
Identifier: GO:0003273
Parent terms: is a cell migration involved in heart development; part of endocardial cushion formation
